# LATREPIRDINE

Organism: Homo sapiens
Source: Harmonizome dataset DGIdb Drug Targets 2026
Set type: drug
Association: protein-drug associations by data aggregation and curation
Measurement: association by data aggregation

Genes (8):
GRIN3B GRIN3A GRIN1 GRIN2D GRIN2C ACHE GRIN2A GRIN2B

Link: https://dgidb.org/results?searchType=drug&searchTerms=LATREPIRDINE
